GO term: negative regulation of TOR signaling
Species: Sus scrofa
Database: Gene Ontology annotations
Description: Any process that stops, prevents, or reduces the frequency, rate or extent of TOR signaling.
Identifier: GO:0032007
Synonyms: down regulation of TOR signaling pathway; down-regulation of TOR signaling pathway; downregulation of TOR signaling pathway; negative regulation of target of rapamycin signaling pathway; negative regulation of target of rapamycin signalling pathway; negative regulation of TOR signaling pathway
Parent terms: is a regulation of TOR signaling; is a negative regulation of intracellular signal transduction
Regulates: negatively regulates TOR signaling
Child terms with annotated genes: negative regulation of TORC2 signaling (2); negative regulation of TORC1 signaling (41)
Aspect: biological process
Evidence codes: IBA biological aspect of ancestor; IEA electronic annotation; ISS sequence or structural similarity

Genes annotated directly (3):
- PRKAA1 (protein kinase AMP-activated catalytic subunit alpha 1): involved in, IEA; ISS
- PREX2 (phosphatidylinositol-3,4,5-trisphosphate dependent Rac exchange factor 2): involved in, IBA
- PREX1 (phosphatidylinositol-3,4,5-trisphosphate dependent Rac exchange factor 1): involved in, IBA

Genes annotated directly: involved in, IEA (9):
- AKT1S1 (AKT1 substrate 1)
- DEPTOR (DEP domain containing MTOR interacting protein)
- ENDOG (endonuclease G)
- NPRL3 (NPR3 like, GATOR1 complex subunit)
- PRKAA2 (protein kinase AMP-activated catalytic subunit alpha 2)
- TMEM127 (transmembrane protein 127)
- TSC2 (TSC complex subunit 2)
- UBR1 (ubiquitin protein ligase E3 component n-recognin 1)
- UBR2 (ubiquitin protein ligase E3 component n-recognin 2)

Genes annotated directly: involved in, IBA; IEA (7):
TBC1D7, MINAR1, SH3BP4, TSC1, TIPE1, GSK3A, DDIT4

Further genes annotated to more specific terms (34):
- RNF152 (ring finger protein 152)
- SESN3 (sestrin 3)
- SESN1 (sestrin 1)
- RNF167 (ring finger protein 167)
- ITFG2 (integrin alpha FG-GAP repeat containing 2)
- PRKACA (protein kinase cAMP-activated catalytic subunit alpha)
- SZT2 (SZT2 subunit of KICSTOR complex)
- OTUD7B (OTU deubiquitinase 7B)
- MAPK3 (mitogen-activated protein kinase 3)
- ATXN3 (ataxin 3)
- CASTOR2 (cytosolic arginine sensor for mTORC1 subunit 2)
- KICS2 (KICSTOR subunit 2)
- NPRL2 (NPR2 like, GATOR1 complex subunit)
- PRKACB (protein kinase cAMP-activated catalytic subunit beta)
- RPS6KB1 (ribosomal protein S6 kinase B1)
- KPTN (kaptin, actin binding protein)
- SAR1A (secretion associated Ras related GTPase 1A)
- PSENEN (presenilin enhancer, gamma-secretase subunit)
- YWHAZ (tyrosine 3-monooxygenase/tryptophan 5-monooxygenase activation protein zeta)
- DEPDC5 (DEP domain containing 5, GATOR1 subcomplex subunit)
- NPC1 (NPC intracellular cholesterol transporter 1)
- TULP3 (TUB like protein 3)
- ATM (ATM serine/threonine kinase)
- UBE2W (ubiquitin conjugating enzyme E2 W)
- STING1 (stimulator of interferon response cGAMP interactor 1)
- SPAAR (small regulatory polypeptide of amino acid response)
- CASTOR1 (cytosolic arginine sensor for mTORC1 subunit 1)
- USP7 (ubiquitin specific peptidase 7)
- PELI1 (pellino E3 ubiquitin protein ligase 1)
- NLK (nemo like kinase)
- SAR1B (secretion associated Ras related GTPase 1B)
- STK11 (serine/threonine kinase 11)
- SESN2 (sestrin 2)
- TBK1 (TANK binding kinase 1)
